chondrosarcoma
Homo sapiens, Alliance of Genome Resources disease annotations

A bone sarcoma that has material basis in cells derived from transformed cells that produce cartilage.

Identifier: DOID:3371
Synonyms: cartilaginous cancer; chondrosarcoma of bone; chondrosarcomas; primary chondrosarcoma of the bone
Parent terms: is a bone sarcoma
Child terms with annotated genes: extraskeletal myxoid chondrosarcoma (1)
Evidence codes: IAGP association of genotype and phenotype; IEA electronic annotation; IEP expression pattern

Associated genes (6):
- CHI3L1 (chitinase 3 like 1): marker, IEP PMID:12598313
- COL2A1 (collagen type II alpha 1 chain): implicated, IAGP PMID:23770606
- EXT1 (exostosin glycosyltransferase 1): implicated, IAGP | marker, IEP PMID:17226760
- FGFR3 (fibroblast growth factor receptor 3): marker via orthology, IEA based on Fgfr3 (Rno)
- MTOR (mechanistic target of rapamycin kinase): implicated via orthology, IEA based on Mtor (Rno)
- TAF15 (TATA-box binding protein associated factor 15): implicated, IAGP PMID:10602519

Further genes annotated to more specific terms (1):
NR4A3
